# Reelin signaling pathway

Organism: Mus musculus
Source: NCI-Nature Pathway Interaction Database, Enrichment Map gene sets
Note: members projected from human orthologs

Genes (27):
Akt1 Arhgef2 Cbl Cdk5 Cdk5r1 Crkl Dab1 Fyn Grin2a Grin2b Gsk3b Itga3 Itgb1 Lrpap1 Map1b Map2k7 Map3k11 Mapk8 Mapk8ip1 Nck2 Pafah1b1 Pik3ca Pik3r1 Rap1a Rapgef1
Reln Vldlr
